Set: REACTOME_AFLATOXIN_ACTIVATION_AND_DETOXIFICATION
Species: Mus musculus
Database: MSigDB 2026.2.Mm, Reactome pathways
Description: Aflatoxin activation and detoxification
Exact source: R-MMU-5423646

Members (26):
- Acy1 (aminoacylase 1)
- Acy3 (aminoacylase 3)
- Akr7a5 (aldo-keto reductase family 7, member A5)
- Cyp1a2 (cytochrome P450, family 1, subfamily a, polypeptide 2)
- Cyp2a12 (cytochrome P450, family 2, subfamily a, polypeptide 12)
- Cyp2a22 (cytochrome P450, family 2, subfamily a, polypeptide 22)
- Cyp2a4 (cytochrome P450, family 2, subfamily a, polypeptide 4)
- Cyp2a5 (cytochrome P450, family 2, subfamily a, polypeptide 5)
- Cyp3a11 (cytochrome P450, family 3, subfamily a, polypeptide 11)
- Cyp3a13 (cytochrome P450, family 3, subfamily a, polypeptide 13)
- Cyp3a16 (cytochrome P450, family 3, subfamily a, polypeptide 16)
- Cyp3a25 (cytochrome P450, family 3, subfamily a, polypeptide 25)
- Cyp3a41a (cytochrome P450, family 3, subfamily a, polypeptide 41A)
- Cyp3a41b (cytochrome P450, family 3, subfamily a, polypeptide 41B)
- Cyp3a44 (cytochrome P450, family 3, subfamily a, polypeptide 44)
- Cyp3a57 (cytochrome P450, family 3, subfamily a, polypeptide 57)
- Cyp3a59 (cytochrome P450, family 3, subfamily a, polypeptide 59)
- Dpep1 (dipeptidase 1)
- Dpep2 (dipeptidase 2)
- Ggt1 (gamma-glutamyltransferase 1)
- Ggt5 (gamma-glutamyltransferase 5)
- Ggt6 (gamma-glutamyltransferase 6)
- Ggt7 (gamma-glutamyltransferase 7)
- Mgst1 (microsomal glutathione S-transferase 1)
- Mgst2 (microsomal glutathione S-transferase 2)
- Mgst3 (microsomal glutathione S-transferase 3)
